Organism: Xenopus tropicalis
Source: Alliance of Genome Resources disease annotations
Evidence codes: IEA electronic annotation

Associated genes (10):
- tuba1c (tubulin alpha 1c): implicated via orthology, IEA based on TUB1 (Sce)
- tuba1al (tubulin alpha 1a like): implicated via orthology, IEA based on TUB1 (Sce)
- tuba1b (tubulin alpha 1b): implicated via orthology, IEA based on TUB1 (Sce)
- tuba1cl (tubulin alpha 1c like gene 1): implicated via orthology, IEA based on TUB1 (Sce)
- tuba8 (tubulin alpha 8): implicated via orthology, IEA based on TUB1 (Sce)
- tuba4a (tubulin alpha 4a): implicated via orthology, IEA based on TUB1 (Sce)
- tuba1cl.3 (tubulin alpha 1c like, gene 3): implicated via orthology, IEA based on TUB1 (Sce)
- tuba1l (tubulin alpha 1 like): implicated via orthology, IEA based on TUB1 (Sce)
- LOC100497157 (tubulin alpha-1A chain): implicated via orthology, IEA based on TUB1 (Sce)
- tuba5 (tubulin alpha 5): implicated via orthology, IEA based on TUB1 (Sce)

Further genes annotated to more specific terms (2):
katnb1 nde1

Disease: microlissencephaly
A lissencephaly characterized by lissencephaly in combination with severe congenital microcephaly.
Identifier: DOID:0112234
Synonyms: microlissencephalies
Parent terms: is a lissencephaly
Child terms with annotated genes: lissencephaly 4 (1); lissencephaly 6 (1)
